Relations of Homo sapiens ELP6 in curated interaction databases, through Pathway Commons

ELP6 interacts with ANKRD40 (BioGRID) [PMID 22863883]; APBA1 (BioGRID) [PMID 33961781]; CIAO1 (BioGRID) [PMID 23891004, 37689310]; CIAO2B (BioGRID) [PMID 23891004]; CLK1 (BioGRID) [PMID 26167880]; CLTB (BioGRID) [PMID 34079125]; DYNLRB1 (BioGRID) [PMID 28718761]; ELP1 (BioGRID) [PMID 26261306, 36617428]; ELP2 (BioGRID) [PMID 33961781, 36617428]; ELP3 (BioGRID) [PMID 33961781, 36617428]; ELP4 (IntAct/BioGRID) [PMID 22854966, 26186194, 28514442, 33961781, 36617428]; ELP5 (IntAct/BioGRID) [PMID 22854966, 26186194, 28514442, 33961781, 36617428]; GATD1 (IntAct/BioGRID) [PMID 28514442, 33961781]; GBF1 (BioGRID) [PMID 31519766]; HDAC1 (BioGRID) [PMID 34709266]; IWS1 (BioGRID) [PMID 22863883]; KDM1A (BioGRID) [PMID 34709266]; KLHL15 (IntAct/BioGRID) [PMID 28514442, 33961781]; LAMP1 (IntAct/BioGRID) [PMID 28514442]; LYPD4 (IntAct/BioGRID) [PMID 28514442, 33961781]; MLH1 (IntAct/BioGRID) [PMID 20706999]; NELFB (BioGRID) [PMID 26344197]; PHF21A (BioGRID) [PMID 34709266]; PIPOX (IntAct/BioGRID) [PMID 26186194, 28514442, 33961781]; POLR2C (BioGRID) [PMID 34079125].
ELP6 interacts with PRKN (BioGRID) [PMID 35256949]; PSMA2 (BioGRID) [PMID 26344197]; PSMA3 (BioGRID) [PMID 26344197]; PSMA4 (BioGRID) [PMID 26344197]; PSMA6 (BioGRID) [PMID 26344197]; PSMB3 (BioGRID) [PMID 26344197]; PSMB5 (BioGRID) [PMID 26344197]; PSMB6 (BioGRID) [PMID 26344197]; PSMB8 (BioGRID) [PMID 26344197]; PSMC4 (BioGRID) [PMID 26344197]; PSMC5 (BioGRID) [PMID 26344197]; PXN (BioGRID) [PMID 34079125]; SRPK2 (BioGRID) [PMID 26167880]; TGOLN2 (BioGRID) [PMID 35696571]; TOP3B (BioGRID) [PMID 35748872]; VPS33A (BioGRID) [PMID 29778605]; ZBTB2 (IntAct/BioGRID) [PMID 26186194, 28514442, 33961781]; ZBTB25 (IntAct/BioGRID) [PMID 26186194, 28514442, 33961781]; ZNF639 (IntAct/BioGRID) [PMID 26186194, 28514442, 33961781].
ELP6 is in a complex with ELP1 (IntAct/CORUM) [PMID 14681455, 17320508, 22854966]; ELP2 (IntAct/CORUM) [PMID 14681455, 17320508, 22854966]; ELP3 (IntAct/CORUM) [PMID 14681455, 17320508, 22854966]; ELP4 (IntAct/CORUM) [PMID 14681455, 17320508, 22854966]; ELP5 (IntAct/CORUM) [PMID 14681455, 17320508, 22854966].